Bladder_Tsunoda05_62genes
Homo sapiens, GeneSigDB

Table 1. Differential expression between T24 and T24/DDP10

Tissue: Bladder
Study organism: Human
Platform: Custom cDNA Array
Source paper: PMID 15608674, Table11

Genes (59):
FOLR3, FBN2, INSIG1, CCN2, ID1, ESRP2, HLA-DMA, ARHGDIB, PTGES, SORD, CD74, IGFBP4, BRAP, NT5E, AL109749.1, PLAU, LCMT2, B4GALT1, RABEPK, EPAS1, SLC7A5, ITPR1, CLU, FN1, KYNU,
SGK1, TSC22D1, FOLR1, HLA-DRB3, WNT5A, MAGEA6, SLC3A2, CCN1, AL928654.7, IFI27, SLC27A2, ANXA8L1, CFB, G0S2, CPS1, ELL2, C3, S100P, VIM, FOLR2, C4BPB, FBN1, PDE3A, FSTL3, CASP9,
HLA-DPB1, ASS1, PTGS2, GALNT2, TCIM, KRT7, C1S, MAGEA9, PRMT3
